regulation of cardiac muscle cell differentiation
Homo sapiens, Harmonizome dataset GO Biological Process Annotations 2015

Any process that modulates the frequency, rate or extent of cardiac muscle cell differentiation. (Gene Ontology, GO_2000725)

Link: http://amigo.geneontology.org/amigo/term/GO:2000725
Set type: biological process

Genes (17):
ADRB1 AKAP6 BMP2 BMP4 CAV3 COL14A1 DKK1 EFNB2 GREM1 GSK3A MEF2C MYOCD NRG1 PI16 PRICKLE1 RBPJ WNT3A
